GO term: CURI complex
Species: Schizosaccharomyces pombe
Database: Gene Ontology annotations
Description: A protein complex that is involved in the transcription of ribosomal genes. In Saccharomyces this complex consists of Ckb2p, Utp22p, Rrp7p and Ifh1p.
Identifier: GO:0032545
Parent terms: is a nuclear protein-containing complex
Aspect: cellular component
Evidence codes: IBA biological aspect of ancestor

Genes annotated directly (2):
- utp22 (Nrap domain-containing protein): part of, IBA
- rrp7 (rRNA processing protein Rrp7): part of, IBA
